Organism: Aspergillus nidulans FGSC A4
Source: Gene Ontology annotations
Aspect: biological process
Evidence codes: IEA electronic annotation

Genes annotated directly (1):
- ANIA_10353 (putative serine--tRNA ligase DIA4): involved in, IEA

GO term: mitochondrial seryl-tRNA aminoacylation
The process of coupling serine to seryl-tRNA in a mitochondrion, catalyzed by seryl-tRNA synthetase. In tRNA aminoacylation, the amino acid is first activated by linkage to AMP and then transferred to either the 2'- or the 3'-hydroxyl group of the 3'-adenosine residue of the tRNA.
Identifier: GO:0070158
Parent terms: is a seryl-tRNA aminoacylation; is a tRNA aminoacylation for mitochondrial protein translation
